Organism: Homo sapiens
Source: Harmonizome dataset Tabula Sapiens Gene-Cell Associations
Set type: cell type
Association: gene-cell type associations by differential expression of gene across cell types
Measurement: gene expression by RNA-seq

Genes (100):
- CXCR2 (C-X-C motif chemokine receptor 2)
- ADGRG3 (adhesion G protein-coupled receptor G3)
- TNFRSF10C (TNF receptor superfamily member 10c)
- OLAH (oleoyl-ACP hydrolase)
- CXCR1 (C-X-C motif chemokine receptor 1)
- CSF3R (colony stimulating factor 3 receptor)
- TREML2 (triggering receptor expressed on myeloid cells like 2)
- ZDHHC19 (zDHHC palmitoyltransferase 19)
- FCGR3B (Fc gamma receptor IIIb)
- FFAR2 (free fatty acid receptor 2)
- ADGRE2 (adhesion G protein-coupled receptor E2)
- VNN2 (vanin 2)
- NHLH1 (nescient helix-loop-helix 1)
- IL1R2 (interleukin 1 receptor type 2)
- CMTM2 (CKLF like MARVEL transmembrane domain containing 2)
- MGAM (maltase-glucoamylase)
- SORL1 (sortilin related receptor 1)
- AQP9 (aquaporin 9)
- IFITM2 (interferon induced transmembrane protein 2)
- PROK2 (prokineticin 2)
- NAMPT (nicotinamide phosphoribosyltransferase)
- PHOSPHO1 (phosphoethanolamine/phosphocholine phosphatase 1)
- CSF2RB (colony stimulating factor 2 receptor subunit beta)
- XPO6 (exportin 6)
- ADGRE3 (adhesion G protein-coupled receptor E3)
- SAMSN1 (SAM domain, SH3 domain and nuclear localization signals 1)
- DGAT2 (diacylglycerol O-acyltransferase 2)
- BASP1 (brain abundant membrane attached signal protein 1)
- MCTP2 (multiple C2 and transmembrane domain containing 2)
- G0S2 (G0/G1 switch 2)
- KIAA0825 (KIAA0825)
- IL18R1 (interleukin 18 receptor 1)
- MXD1 (MAX dimerization protein 1)
- CST7 (cystatin F)
- IL1RAP (interleukin 1 receptor accessory protein)
- RNF149 (ring finger protein 149)
- MX2 (MX dynamin like GTPase 2)
- PTPRE (protein tyrosine phosphatase receptor type E)
- CACNA1E (calcium voltage-gated channel subunit alpha1 E)
- FPR1 (formyl peptide receptor 1)
- IL18RAP (interleukin 18 receptor accessory protein)
- FCAR (Fc alpha receptor)
- HAL (histidine ammonia-lyase)
- FPR2 (formyl peptide receptor 2)
- RGS18 (regulator of G protein signaling 18)
- NABP1 (nucleic acid binding protein 1)
- SLC26A8 (solute carrier family 26 member 8)
- RPH3A (rabphilin 3A)
- IRS2 (insulin receptor substrate 2)
- ZDHHC18 (zDHHC palmitoyltransferase 18)
- IRAK3 (interleukin 1 receptor associated kinase 3)
- CR1 (complement C3b/C4b receptor 1 (Knops blood group))
- GCA (grancalcin)
- PLXNC1 (plexin C1)
- GABRR2 (gamma-aminobutyric acid type A receptor subunit rho2)
- LITAF (lipopolysaccharide induced TNF factor)
- ABTB1 (ankyrin repeat and BTB domain containing 1)
- BCL2A1 (BCL2 related protein A1)
- DYSF (dysferlin)
- CCNJL (cyclin J like)
- CD177 (CD177 molecule)
- LIMK2 (LIM domain kinase 2)
- PYGL (glycogen phosphorylase L)
- GLT1D1 (glycosyltransferase 1 domain containing 1)
- ARHGEF40 (Rho guanine nucleotide exchange factor 40)
- LMNB1 (lamin B1)
- IVNS1ABP (influenza virus NS1A binding protein)
- ADAM8 (ADAM metallopeptidase domain 8)
- VNN1 (vanin 1)
- ABHD5 (abhydrolase domain containing 5, lysophosphatidic acid acyltransferase)
- TLR2 (toll like receptor 2)
- TRIM25 (tripartite motif containing 25)
- ANKRD34B (ankyrin repeat domain 34B)
- MAPK14 (mitogen-activated protein kinase 14)
- LRG1 (leucine rich alpha-2-glycoprotein 1)
- ATG2A (autophagy related 2A)
- SLC25A37 (solute carrier family 25 member 37)
- ACSL1 (acyl-CoA synthetase long chain family member 1)
- SULT1B1 (sulfotransferase family 1B member 1)
- TLR1 (toll like receptor 1)
- APOBR (apolipoprotein B receptor)
- KCNJ2 (potassium inwardly rectifying channel subfamily J member 2)
- PLB1 (phospholipase B1)
- MCEMP1 (mast cell expressed membrane protein 1)
- KCNE1 (potassium voltage-gated channel subfamily E regulatory subunit 1)
- ALPL (alkaline phosphatase, biomineralization associated)
- CASS4 (Cas scaffold protein family member 4)
- MBOAT7 (membrane bound acylglycerophosphatidylinositol O-acyltransferase MBOAT7)
- TDRD9 (tudor domain containing 9)
- RABGEF1 (RAB guanine nucleotide exchange factor 1)
- R3HDM4 (R3H domain containing 4)
- SLC22A4 (solute carrier family 22 member 4)
- PLEK (pleckstrin)
- NCF4 (neutrophil cytosolic factor 4)
- IL17RA (interleukin 17 receptor A)
- SLC11A1 (solute carrier family 11 member 1)
- CNTNAP3 (contactin associated protein family member 3)
- CLEC4E (C-type lectin domain family 4 member E)
- TRPM6 (transient receptor potential cation channel subfamily M member 6)
- MAN2A2 (mannosidase alpha class 2A member 2)

Gene set: Fat-neutrophil
neutrophil from fat associated with CL_0000775 (Tabula Sapiens)
